Relations of Homo sapiens PHOX2A in curated interaction databases, through Pathway Commons

PHOX2A interacts with ATF6B (HPRD) [PMID 10644760]; CREBBP (BioGRID/HPRD) [PMID 10644760]; DNM2 (IntAct) [PMID 32814053]; HAND2 (BioGRID/HPRD) [PMID 14506227]; HTRA2 (IntAct) [PMID 32814053]; JUN (BioGRID) [PMID 14506227]; NTRK1 (BioGRID) [PMID 25921289]; PRKACA (HPRD) [PMID 9341190]; PRPH (IntAct) [PMID 32814053]; SP1 (BioGRID) [PMID 17344216].